Experiment (factor, cell type, genome): TAL1 MEGAKARYOCYTE MM9
Species: Mus musculus (genes given as human orthologs)
Database: ChEA3, ENCODE ChIP-seq library
Content: genes bound by the factor in one ENCODE ChIP-seq experiment

Putative targets (683):
CBR3 PPA1 TMEM143 LYSMD1 BTBD10 CREG1 CCT6A ZSWIM3 FASTKD4 LUC7L2 CNDP1 FEN1 SMIM11 SNORA61 PTRHD1 SMIM5 MATK TMEM86B MICALL2 ADAMTS15 ASIC1 RBFOX2 TXNL4B LST1 PODXL
NEURL3 CENPO RPP25L SHROOM3 ESS2 ANKRD61 F13A1 ZC3H4 UBXN1 MMP27 KAT8 DDX56 FFAR1 NRG1 DNAJB2 APP COL10A1 RETREG2 SEC31A C2CD4A UNC13D SSX2IP RGS18 SCN9A KRTAP5-1
JAM3 ZBTB7A LRRC58 PSAP LGI1 WWP2 SRGAP2 B4GALT7 SPATS2L VAMP8 ATP8B2 CD24 SAP130 THADA TMOD3 MSMB COG4 OCRL LRTM1 CAPNS1 PTP4A1 BTNL2 HBP1 PITHD1 PLA2G10
ACYP1 LTB4R TRIB1 CASP12 KCNAB3 DROSHA ARL9 KLHL35 MESD CNOT6 INA NOB1 PFDN5 NCKAP1 SLC17A4 ECM1 SCARNA13 EVA1B SLC25A43 DHX38 DAAM1 H3C6 PIGN AP1S2 GUCA2A
NICN1 BCL2L10 KLF9 MPP2 F2R TMEM123 MIR132 PDIA3 PUS1 ULK4 FAM227B SPPL2A RBPMS2 PHTF2 GVINP1 CYP7B1 RPL41 SH3BGR RAB27A INPP5B MFSD2B RAB11A FBXW2 RUMY1 GGCT
TPX2 GYPA ASB13 ADD1 SAMD14 GSK3A ITPKA KRTAP10-10 NAV3 TBL1XR1 UNC45B CLEC4E DOK3 UHRF1 ZBTB12 NFE2L2 DNAJC5G STX11 WDR26 GABBR1 GAS2L1 GLRX5 PRPF38B NLRC3 SNORA31
IL1RAP SAA1 ARHGAP18 POLI PLEKHO2 NKIRAS1 POLRMT HAVCR2 MYO1C TIMD4 TAX1BP1 KDM4B CD6 CD320 SF3B3 HOXD8 ADGRG1 WFS1 LYL1 SNURF PECAM1 SLC1A1 NUDT19 MSH6 SLC1A4
HIC2 TNFRSF21 EPOR SLC44A1 KRT2 POLG2 NADK2 LYSMD3 SCNM1 GSE1 QTRT2 PGAM1 GBF1 BLK MCPH1 TFAP2A RABEPK RAD51C FADD NUDT12 RAC2 SMAP1 DNM2 INF2 CATSPER2
EPHA6 COA5 UTP14A SDR39U1 RORA HECTD1 AP1M2 CENPP SLC11A1 NCF1 KIF13A RBM43 ATG4D TEX14 EIF3L LTC4S DMAC2 SENP8 TLCD5 CHCHD6 CCND3 TSPAN32 DNAAF1 MLEC CC2D2A
GPR35 AKR1D1 TMEM258 CDC6 CAD GRAP2 PIGV SLC41A2 FLI1 PARP16 TRPC6 P2RX1 ASL TMEM132B AKAP8 ITGAL SYNGR4 LGALS7 CDO1 RTKN2 SNORA16A ADRA1B TAP1 MYO9A SLC9A3
HSPA13 GZMM GDI2 DCAF12 PEAR1 ACKR1 TMEM234 CXXC5 PI16 THOC3 TMEM270 RIMS1 TMX1 SLC33A1 NPRL3 MUC13 GEN1 ILF3 SAMHD1 ARRB2 VCAM1 NOMO1 YWHAG PIWIL4 STX4
SYNE1 TSPAN12 MGARP SEC14L2 ABCF3 EIF2AK1 TRIM8 BLM ZC3H3 ACAT1 POLR2K SNHG14 TMEM45A TMEM190 FBXO10 LRRC14 AGO1 LRRC46 UBN2 SEPTIN1 CRYBA4 CCDC63 CACYBP RRP8 INTS1
SHANK3 ART4 DENND2C HDGFL1 RNF44 ACOT8 RBP2 TBC1D15 PRSS42P SP3 JAM2 PFKFB2 VWF EDN3 GGT5 NT5C2 PLAC8L1 H4C14 SEH1L KLF10 HMBS SNORA44 SUMO1 LYZL6 LARS1
HACD4 CXCL12 RBX1 LRRC43 PHKG1 HSDL1 UHMK1 ZFP1 CMAS MGAT4B LYRM4 ACP3 PTRH2 GNA13 AMY2B DPYSL5 UBA7 FUS TPM4 PISD ALG5 SH3BGRL2 SMC2 KAT2B CDK5RAP3
MIR212 F10 IL2RG TNIP2 LMTK3 CDH5 LAPTM4A NQO2 PSMB9 NES MYCT1 KIF23 VSTM5 FMO1 NAB1 ARRB1 ABHD2 FERMT3 PPIF SLC5A3 CIAO2A KRT12 RPL15 LIN28A ITGB2
ARMC9 DYNLT2B ANXA7 ICA1L RPL22 PLSCR2 MYMK IFNGR2 GP5 MAEA MC1R FIS1 RALGPS1 TIPIN FARS2 NOL7 MAPK14 CLDN20 MRPS6 PSPH LCN12 TGIF1 METTL22 TUBB3 NFIL3
AFP TLK1 SDE2 MALAT1 MRPL10 SYT17 TMEM184B PLIN1 DRC4 GNA15 ACOD1 ISCA1 DOCK8 SLU7 MIR3960 ATAD3A NANOS1 EIF3G TONSL MRPS21 CMIP PHETA2 SPNS2 EIF3I NSD3
SOX8 ANXA9 SNCA CNPPD1 IGSF10 DUSP3 CSGALNACT2 DEPDC1B LRCH3 OTUD6B ARRDC5 GMFG RARS1 KCNJ10 BID PAN3 BSG PHC2 AKT1 POFUT4 HEXIM2 ITGA2B ERGIC1 HINFP MYBPHL
B9D2 IMPDH2 SMIM3 ATP13A2 GLRX2 CFAP91 MEPCE DHX58 F2RL3 VEPH1 PNLDC1 NAV1 EDIL3 SPIC CLSTN3 STK11 MARCHF6 PGBD1 NLRP6 COX7A1 ACAP1 SLC26A10P PRSS51 SERINC3 CTBP1
MDC1 KLHL6 DYNLL1 RABGEF1 GP1BA FRA10AC1 ITPR2 MYH9 RUNX3 PKNOX1 MFSD6 RAD18 TACC1 CNDP2 KLHL29 SLC18A2 CCRL2 THBS3 NT5M AGFG2 PLSCR3 NOL8 COMMD9 SART3 SEC14L1
SCAMP2 CCDC60 MMACHC MIR876 BIRC6 NINJ1 TAPBPL GBX2 SIKE1 UBE2O EGR3 P3H2 ADAM1B SNRPD2 HCST PF4 RECQL4 CCDC163 CYLC2 SPOCK2 PAQR7 GP9 ICAM2 PPM1G SLC16A13
LRRC32 RIPOR1 SH2B3 DOHH USP15 IL11 SRXN1 ZC3HC1 NT5DC3 SRSF4 BMAL1 CGRRF1 TMPRSS9 MED15 DHRS11 ZMAT3 PPP1R16B RAB30 CSK TCP11L1 CACNA1A PCDHB16 AMHR2 NLRX1 GDA
MED18 SNORD99 CAPZA2 CRLF3 NR1I2 GLO1 ASRGL1 MVB12A SLC24A5 FAM110C MIR146B RAB21 LAPTM5 NFX1 SERPINB10 MON2 PID1 PTGIR SMC6 SNHG10 RBM39 GULOP RPL38 CXXC1 IL20
GP6 TBC1D24 TRAF5 APOC1 NFKBIE F2RL2 CCDC90B HHEX USP2 AEN COG7 SPTA1 DYNC1LI2 RAB36 STAB1 CHST5 MINDY2 MOB2 QPCTL ORC5 OGFRL1 PRSS44P NUDT5 ISCU STARD4
KCNK6 ZC3H10 TBC1D13 EXOSC8 PIGC GPR161 PSMA3 FAIM2 LDHA TSC22D4 EAF1 IL23A TNFAIP8 VPS36 ATP13A1 UBASH3A CHN1 MTMR12 ARL13A UTRN TLE5 NIPBL SMIM13 PUF60 DENND2D
SERPINB12 TERF2 GPR85 ROBO3 RPP25 MRPL3 CD226 CBFA2T3 COX14 TMEM18 LBR CACNA1C SNHG12 ATAD2 CD244 MIGA2 VMP1 TRPV3 PLA2G1B PRPF18 SLC43A3 CCDC112 ZBTB34 CDK14 CLK2
CDC123 ACHE OTUD7A TRIM58 TBC1D10B CILP ASXL2 UBXN2A TRHR NRGN TNIP1 LRTOMT TOMM22 AIF1 AGPAT5 TREML2 RINT1 PLEKHA4 ATP2A3 VPS37B HEMGN PKD1L2 TXNDC11 GIMAP1 UBALD1
TNFRSF8 PTTG1IP UNC50 PPP1R15A OSTM1 METTL6 LGALS3BP CD276
